Disease: autosomal recessive cutis laxa type IB
Species: Danio rerio
Database: Alliance of Genome Resources disease annotations
Description: An autosomal recessive cutis laxa type I characterized by disturbed elastic fiber formation resulting in severe systemic connective tissue abnormalities that has material basis in homozygous or compound heterozygous mutation in the EFEMP2 gene on chromosome 11q13.
Identifier: DOID:0070133
Synonyms: ARCL1B; autosomal recessive cutis laxa type 1B
Parent terms: is a autosomal recessive cutis laxa type I
Evidence codes: IEA electronic annotation

Associated genes (2):
- efemp2a (EGF-like fibulin extracellular matrix protein 2a): implicated via orthology, IEA based on EFEMP2 (Hsa)
- efemp2b (EGF-like fibulin extracellular matrix protein 2b): implicated via orthology, IEA based on EFEMP2 (Hsa)
